Relations of Homo sapiens TMEM52 in curated interaction databases, through Pathway Commons

TMEM52 interacts with CALU (IntAct/BioGRID) [PMID 30021884]; PCNA (IntAct) [PMID 26030842]; VPS35 (IntAct) [PMID 24980502].